PD232918
Homo sapiens, Probes & Drugs

Targets (7):
- LMNA (lamin A/C): biochemical pActivity 4.9
- AMPC: biochemical pActivity 4.05
- RECQL (RecQ like helicase): biochemical pActivity 4.55
- MAPT (microtubule associated protein tau): biochemical pActivity 5.1
- FTL (ferritin light chain): biochemical pActivity 4.65
- MCL1 (MCL1 apoptosis regulator, BCL2 family member): biochemical pActivity 5.36
- FFP: biochemical pActivity 4.5
